# KIF1A

Organism: Homo sapiens
Source: Enrichr library BioPlex 2017
Set type: proteins that physically interact with the named protein or belong to its complex
Resource: http://bioplex.hms.harvard.edu/

Genes (12):
- AARSD1 (alanyl-tRNA synthetase domain containing 1)
- CETN1 (centrin 1)
- DOCK5 (dedicator of cytokinesis 5)
- DQX1 (DEAQ-box RNA dependent ATPase 1)
- GATD1 (glutamine amidotransferase class 1 domain containing 1)
- KIF1B (kinesin family member 1B)
- KIFBP (kinesin family binding protein)
- LYPD4 (LY6/PLAUR domain containing 4)
- PSMC3 (proteasome 26S subunit, ATPase 3)
- RNF166 (ring finger protein 166)
- TAFA3 (TAFA chemokine like family member 3)
- TRIM35 (tripartite motif containing 35)
